Organism: Saccharomyces cerevisiae S288C
Source: Alliance of Genome Resources disease annotations
Evidence codes: IEA electronic annotation

Associated genes (56):
- AAT2 (aspartate transaminase AAT2): implicated via orthology, IEA based on GOT1 (Hsa), Got1 (Rno)
- ABP1 (Abp1p): marker via orthology, IEA based on Dbn1 (Rno)
- AQY1 (Aqy1p): marker via orthology, IEA based on Aqp4 (Rno)
- ASC1 (40S ribosomal protein RACK1 ASC1): implicated via orthology, IEA based on Rack1 (Rno)
- ATP2 (F1F0 ATP synthase subunit beta): marker via orthology, IEA based on Atp5f1b (Rno)
- BAS1 (Bas1p): marker via orthology, IEA based on Myb (Rno)
- CCL1 (TFIIH complex kinase subunit CCL1): marker via orthology, IEA based on Ccnh (Rno)
- CKI1 (bifunctional choline kinase/ethanolamine kinase CKI1): marker via orthology, IEA based on Chka (Rno)
- EKI1 (bifunctional choline kinase/ethanolamine kinase EKI1): marker via orthology, IEA based on Chka (Rno)
- EST2 (telomerase reverse transcriptase): implicated via orthology, IEA based on Tert (Rno)
- FMS1 (polyamine oxidase): marker via orthology, IEA based on Kdm1a (Rno)
- FOL2 (GTP cyclohydrolase I): implicated via orthology, IEA based on Gch1 (Rno)
- FRE7 (putative ferric-chelate reductase): implicated via orthology, IEA based on Nox1 (Rno)
- FZO1 (mitofusin): marker via orthology, IEA based on Mfn2 (Rno)
- GLN1 (glutamate--ammonia ligase): marker via orthology, IEA based on Glul (Rno)
- GLR1 (glutathione-disulfide reductase GLR1): implicated via orthology, IEA based on Gsr (Rno)
- HRP1 (Hrp1p): implicated via orthology, IEA based on Hnrnpab (Rno)
- HSF1 (stress-responsive transcription factor HSF1): marker via orthology, IEA based on Hsf1 (Rno)
- HTA1 (histone H2A): implicated via orthology, IEA based on H2ax (Rno)
- HYM1 (Hym1p): marker via orthology, IEA based on Cab39 (Rno)
- IRA1 (GTPase-activating protein IRA1): marker via orthology, IEA based on Nf1 (Rno)
- IRA2 (Ras GTPase activating protein IRA2): marker via orthology, IEA based on Nf1 (Rno)
- KAR2 (Hsp70 family ATPase KAR2): marker via orthology, IEA based on Hspa5 (Rno)
- MGM1 (dynamin-related GTPase MGM1): implicated via orthology, IEA based on Opa1 (Rno)
- NOP13 (Nop13p): marker via orthology, IEA based on Hnrnpa2b1 (Rno)
- NSR1 (Nsr1p): marker via orthology, IEA based on Hnrnpa2b1 (Rno)
- OGG1 (8-oxoguanine glycosylase OGG1): marker via orthology, IEA based on Ogg1 (Rno)
- PDE2 (3',5'-cyclic-nucleotide phosphodiesterase PDE2): marker via orthology, IEA based on Pde4d (Rno)
- PHO85 (cyclin-dependent serine/threonine-protein kinase PHO85): marker via orthology, IEA based on Cdk5 (Rno)
- POL30 (proliferating cell nuclear antigen): marker via orthology, IEA based on Pcna (Rno)
- PTP1 (tyrosine protein phosphatase PTP1): marker via orthology, IEA based on Ptpn5 (Rno)
- PUB1 (Pub1p): marker via orthology, IEA based on Tia1 (Rno), Tial1 (Rno)
- RAD10 (DNA repair protein RAD10): marker via orthology, IEA based on ERCC1 (Hsa)
- RAD26 (DNA-dependent ATPase RAD26): marker via orthology, IEA based on Ercc6 (Rno)
- RPS6A (40S ribosomal protein eS6 RPS6A): implicated via orthology, IEA based on Rps6 (Rno)
- RPS6B (40S ribosomal protein eS6 RPS6B): implicated via orthology, IEA based on Rps6 (Rno)
- RTS1 (protein phosphatase 2A regulatory subunit RTS1): marker via orthology, IEA based on Ppp2r5e (Rno)
- SCH9 (serine/threonine protein kinase SCH9): marker via orthology, IEA based on Sgk1 (Rno)
- SIN3 (transcriptional regulator SIN3): implicated via orthology, IEA based on Sin3a (Rno)
- SKO1 (Sko1p): implicated via orthology, IEA based on Atf2 (Rno)
- SOD1 (superoxide dismutase SOD1): implicated via orthology, IEA based on SOD1 (Hsa)
- SOD2 (superoxide dismutase SOD2): marker via orthology, IEA based on Sod2 (Rno)
- SSA1 (Hsp70 family ATPase SSA1): marker via orthology, IEA based on Hspa8 (Rno)
- SSA2 (Hsp70 family chaperone SSA2): marker via orthology, IEA based on Hspa8 (Rno)
- SSA3 (Hsp70 family ATPase SSA3): marker via orthology, IEA based on Hspa8 (Rno)
- SSA4 (Hsp70 family chaperone SSA4): marker via orthology, IEA based on Hspa8 (Rno)
- SUI2 (translation initiation factor eIF2 subunit alpha): marker via orthology, IEA based on Eif2s1 (Rno)
- TAD1 (tRNA-specific adenosine deaminase): implicated via orthology, IEA based on Adarb1 (Rno)
- TEP1 (putative phosphatidylinositol-3,4,5-trisphosphate 3-phosphatase): marker via orthology, IEA based on Pten (Rno)
- TOK1 (Tok1p): marker via orthology, IEA based on Kcnk2 (Rno)
- TOR1 (phosphatidylinositol kinase-related protein kinase TOR1): marker via orthology, IEA based on Mtor (Rno)
- TOR2 (phosphatidylinositol kinase-related protein kinase TOR2): marker via orthology, IEA based on Mtor (Rno)
- YHB1 (flavohemoglobin): marker via orthology, IEA based on Ngb (Rno)
- YPK1 (serine/threonine protein kinase YPK1): marker via orthology, IEA based on Sgk1 (Rno)
- YPK2 (putative protein kinase YPK2): marker via orthology, IEA based on Sgk1 (Rno)
- ZWF1 (glucose-6-phosphate dehydrogenase): implicated via orthology, IEA based on G6pd (Rno)

Disease: transient cerebral ischemia
A brain ischemia that is characterized by ischemia of brief duration and without resultant tissue death.
Identifier: DOID:224
Synonyms: anterior circulation transient ischemic attack; Brain Stem Ischemia, Transient; Brain Stem Transient Ischemic Attack; Brainstem Transient Ischemic Attack; Brain TIA; Carotid Circulation Transient Ischemic Attack
Parent terms: is a brain ischemia; is a Reperfusion Injury
